epinastine
Homo sapiens, DSigDB

Evidence: ChEMBL activity

Targets (1):
- DRD1 (dopamine receptor D1): Potency 15848.9 nM
